Organism: Homo sapiens
Source: Harmonizome dataset DISEASES Experimental Gene-Disease Association Evidence Scores 2025
Set type: disease
Association: gene-disease associations by integrating evidence from experimental studies
Measurement: genetic association by data aggregation from genome-wide association and other genetic association studies

Genes (217):
GDF5, CEP250, C20orf173, UQCC1, RANGAP1, EP300, L3MBTL2, CHADL, COL11A1, SPCS1, NEK4, GLT8D1, GNL3, ITIH1, ITIH3, TGFA, ADD2, MUSTN1, ITIH4, STIMATE, PBRM1, TRIM32, ASTN2, SUPT3H, LTBP1,
OLFM3, ALDH1A2, POLR2M, ARHGDIB, PDE6H, MGP, ERP27, ART4, SMCO3, C12orf60, H4C2, B4GAT1-DT, H2BC3, H4C3, H2AC4, HFE, PAPPA, H1-2, H2BC4, H1-4, H2BC5, H1-6, H4C4, H2AC6, RUNX2,
FILIP1, LMX1B, ZBTB43, JMJD4, SNAP47, ZNF678, WWP2, TNFSF8, TNC, WBP11, AAGAB, SMAD3, SBNO1, CDK2AP1, RILPL2, KMT5A, ZNF618, COL27A1, KIF12, AMBP, H3C1, H1-1, TRIM38, H4C1, KMT5C,
C19orf85, BRSK1, SHISA7, COX6B2, RPL28, TMEM190, TMEM238, ISOC2, UBE2S, IL11, HSPBP1, TMEM150B, GSDMC, SLC35B3, CLEC18A, TACC3, FGFR3, TMEM129, FAM53A, SLBP, ERG, SMO, TSPAN33, AHCYL2, MAPT,
NQO1, NOB1, STH, KANSL1, NFAT5, COL11A2, HLA-DOA, HLA-DPB1, HLA-DPA1, GLIS3, PRSS38, CDC5L, BCL7A, MLXIP, B3GNT4, LRRC43, IL31, DIABLO, ABCA5, MAP2K6, NF1, OMG, EPPK1, PLEC, PARP10,
SPATC1, OPLAH, GRINA, RELA, MAP3K11, KCNK7, SCYL1, LTBP3, FAM89B, SIPA1, ZNRD2, PCNX3, EHBP1L1, HIC1, SMG6, BTNL2, TSBP1, HLA-DRA, CRADD, SLC25A13, DYNC1I1, RGL1, TSEN15, COLGALT2, RNF32,
KLHL42, PTHLH, MANSC4, RPGRIP1L, FTO, LRIG3, HDAC9, HNRNPUL1, EXOSC5, B3GNT8, TMEM91, B9D2, BCKDHA, CCDC97, TGFB1, AXL, CCDC91, NCOR2, RFLNA, ZNF664, MPHOSPH9, PPP1R3B, BMP5, HMGCLL1, LETM1,
AP3B1, TBCA, SMIM23, NPM1, FGF18, GABPB1, USP8, USP50, STRA6, SEMA7A, CCDC33, CYP11A1, F2, ATG13, ARHGAP1, ZNF408, CKAP5, H2AC8, H2BC7, H3C4, RBM4, H2AC7, RBM4B, SPTBN2, H4C5,
H2BC8, RPRD2, TARS2, ADAMTSL4, PRPF3, MCL1, ECM1, SPP1, MEPE, IBSP, SENP6, NACA2, TBX4, CLDN23, LYPLAL1, NABP1, CAVIN2

Gene list: Osteoarthritis
A progressive, degenerative joint disease, the most common form of arthritis, especially in older persons. The disease is thought to result not from the aging process but from biochemical changes and biomechanical stresses affecting articular cartilage. In the foreign literature it is often called osteoarthrosis deformans. (Experimental Factor Ontology, EFO_0002506)
